Transcription factor: SHOX2 (SHOX homeobox 2)
Species: Homo sapiens
Database: ChEA3 tissue library, circulatory
Content: genes co-expressed with the factor in samples of this tissue

Co-expressed genes (300):
ATP2C1, GLIPR1, ALDH1L2, NPTN, PAPPA, DNAI3, CD200, SLC39A6, CCDC89, HEPH, FAP, UST, LRRC17, CLDN12, LPAR1, TGFBI, CXCL6, DIPK1A, LIMA1, RTL3, SIPA1L1, FAS, DDR2, COL1A2, PAK3,
NR3C1, C10orf90, PRRX1, ROBO1, LGR4, C3, RP11-29H23.5, ATP13A3, FAM168A, UMAD1, ZFHX4, GXYLT2, FUT8, PID1, LARP6, MAP9, CALU, MACROH2A2, SNX24, URI1, HFE, GRAMD2B, CA12, AP4E1, JRKL,
ARL1, RAB23, LGALS3BP, TPBG, DPP4, DEPDC7, TUSC3, CCDC136, MAP4K3, EDA2R, NHS, TTC8, VDR, AC016577.1, B4GALT4, SLC13A3, SGCE, CDK14, ADD3, APPL2, MBOAT2, ERLEC1, MFAP5, GPR176, SEMA3C,
BBOF1, NUDT12, SATB2, FBN1, BRSK1, MAP6, ASPH, C22orf46P, COL16A1, OSMR, DNAJC1, L3HYPDH, ACO1, RP11-397J20.1, ADGRF4, FAM218A, GFPT2, PDGFC, HDDC2, FKBP9, TNS3, CREB3L1, TSHZ3, JKAMP, RP11-48O20.5,
BICC1, MSX2, SYNC, CCDC80, MSC, ADAM12, YAP1, GLI2, SCG5, MAP1A, GOLGA5, SLC35B3, CLMP, GOPC, ZKSCAN8P1, CACNG7, ARHGEF40, TIMM8AP1, LAMC1, C1S, NPR3, PRKCI, TEAD3, DACT1, ST3GAL1,
SPIN3, PCDHGB5, ELMOD2, FGF2, NDEL1, ADAMTS2, DNAJC22, AKT2, DCAF6, LNPK, CPS1, CALD1, ARNT2, PRR16, VPS37A, IGFBP6, KDELR3, DRP2, DORIP1, PIP4P2, ASB1, MDFIC, NEK7, FAM231D, IKBIP,
ADAMTS12, ACOX2, SCFD1, ATP6AP2, KCTD11, TMEM263, SLC16A2, STAMBP, TVP23B, B4GALT1, CDH2, DENND2B, FRMPD4, SLC25A43, STRADB, IRS1, P4HA1, EPDR1, RAB31, ANKRD13A, SUPT3H, UGGT2, IL1R1, ITM2C, PGRMC1,
DEPTOR, SEC24D, CYB5R2, LRP12, NXPH4, RUNX2, FSTL1, LRRC15, STC1, CTBS, FKTN, COL6A3, RTL9, CD68, ARHGEF25, NFKBIZ, LOXL1, SSC5D, GPC6, BAG2, ADAMTS3, CCL2, COL3A1, BMI1, PRKAB2,
ADAM9, CFB, AC098614.2, SLC2A10, RAB10, TRIM61, RNLS, AKR1C1, NIPA1, HLCS, C1QTNF1, UGCG, IL33, BDNF, RRAS2, WNK4, PPIEL, CRMP1, LMAN1, MAN1A1, HDHD2, RAB3B, MXRA7, RECK, GLIS3,
SSX2IP, KLHL5, ANKRA2, P4HA2, GIP, PRKD1, PDC, COL6A2, SNX33, ALDH3B1, FST, FRS2, SLC22A23, PDGFRA, AGA, LOX, NRBF2, LMLN, NPY4R2, STBD1, KIFAP3, SH2D4A, CFAP300, ARSK, VANGL2,
TPM2, FBXL21P, DARS1, OSTM1, RP11-65B7.2, UGP2, CXCL1, DNAJC25, NDFIP2, EDIL3, ZHX3, RNASE4, STK38, AZI2, TRIQK, ACBD3, SGPP1, AFP, MEIS3, PIGK, CLIP4, CMKLR2, REXO2, GLT8D2, SLC11A2,
MYH13, RP11-611L7.2, IFT80, C12orf75, PTGIS, MYO1B, OPN1SW, RP11-266K4.1, POPDC3, THBS2, CFAP43, SV2A, GARS1, COL1A1, STAM, IL6, GNG10, ZMAT4, SNAI2, SOAT2, M1AP, CATSPERT, CAPRIN2, ADH5, RPGRIP1L
